Organism: Candida albicans SC5314
Source: Gene Ontology annotations
Aspect: molecular function
Evidence codes: IBA biological aspect of ancestor

Genes annotated directly (1):
- DFG10: enables, IBA

GO term: polyprenal reductase activity
Catalysis of the reaction: ditrans,polycis-polyprenal+ H+ + NADPH = ditrans,polycis-dolichal+ NADP.
Identifier: GO:0160198
Parent terms: is a oxidoreductase activity, acting on the CH-CH group of donors, NAD or NADP as acceptor
